Organism: Macaca mulatta
Source: Gene Ontology annotations
Aspect: cellular component
Evidence codes: IEA electronic annotation

Genes annotated directly (2):
- MLH1 (mutL homolog 1): part of, IEA
- PMS1 (PMS1 homolog 1, mismatch repair system component): part of, IEA

GO term: MutLbeta complex
A heterodimer involved in the recognition of base-base and small insertion/deletion mismatches. In human the complex consists of two subunits, MLH1 and PMS1.
Identifier: GO:0032390
Synonyms: MLH1/PMS1 complex
Parent terms: is a mismatch repair complex; is a nuclear protein-containing complex
